CCM2L
Homo sapiens, Harmonizome dataset Pathway Commons Protein-Protein Interactions

cerebral cavernous malformation 2-like.  (NCBI Entrez Gene Database, 140706)

Link: http://www.ncbi.nlm.nih.gov/gene/140706
Set type: interacting protein
Association: protein-protein associations from low-throughput or high-throughput protein-protein interaction data
Measurement: association by data aggregation

Genes (509):
CFL2, FAF2, RBFA, SMTN, RPL21, SUCLG1, ZC3H7B, RUNX1, UACA, RPL27A, DBN1, PSMA3, ZFHX3, TRAK1, SAMD9L, POLR3A, HNRNPU, RPS20, PPIP5K2, EPC1, SMARCA5, CALCOCO2, ABLIM1, IPO7, SPATA31H1,
MATR3, ABCA9, MAP3K5, ARFGAP1, RRM1, SAFB2, HSP90AB1, TUBB3, PHGDH, MAST4, BUB1, LUZP1, KRT8, HCFC2, ACTN4, SNRPF, ABRA, TPM1, CDC26, DDX6, SGO2, CORO1B, CALD1, WDR1, ERBIN,
H2BC9, KIAA0319, PRMT5, LGALS1, GPR158, CD59, DUSP15, SPECC1, LOX, FN1, DLD, UBB, DDX5, FLNA, HSPA5, MYO1B, CDV3, CLEC11A, RPS15A, DHX58, PDHA2, KMT2A, PHF6, KRT18, EXOSC1,
GRB2, ACTR3, MUC5AC, PPP3CA, POP4, QPCTL, TNPO1, INSM1, YAF2, UBTF, SPTAN1, RPL23A, KIF12, S100A6, KCNG3, TPM2, DIP2B, SERPINH1, MRTFA, VAV3, MCM4, RUVBL1, HNRNPK, ZNF354B, TUFM,
JUN, PSMC1, DENND6B, DDX24, CEP170, DNAJA2, RCC2, MYH9, ARPC2, FLII, HK1, TAOK2, NCOR1, SH3RF1, MAP3K7, H2AZ1, GMFB, RAI14, CENPV, FZD10, NPR1, AP2S1, PLA2G4A, ZBTB40, PPP6R3,
XRCC6, LRRFIP2, TUBB6, SPECC1L, RPL23, DDX39B, EHHADH, CEP55, PRDX1, ST6GALNAC6, MTRF1, GTF3C4, H2AC19, TMOD3, BRD10, ARID5B, AP4B1, CDK5RAP2, MAGEB10, ARPC3, NFIL3, ATP5F1A, HOXA10, MYO18A, TXN,
RPL24, TNR, EIF4A1, MYH14, PRKDC, KIF20B, RUNX2, CLSTN1, SHMT2, EEF1G, SQOR, DAPK3, LCN12, LIMA1, FOXC2, HNRNPA2B1, ATP6V1D, DNAJB12, IGF2BP2, PLEC, MYO6, SHE, DYNLRB1, PDCD6, FSCN1,
CBLB, SCIN, HNRNPA1, EEF2, ALPK3, NRDC, TRPM1, ITPR3, PLS3, TUBB, PITX2, PRG4, RPL18, CTR9, GSTM3, PRR11, XYLT1, FAM117B, PPP1CB, ANXA2, GFPT1, OPHN1, WIPF1, MYO1C, SLC25A3,
SIPA1L3, RPS16, ANXA6, ATP5PO, IMPDH2, ZZEF1, RPL3, ABCB1, IL16, PALD1, CROCC, NPC1L1, RIMS2, ERP44, RPS18, DDX51, AP2M1, MCF2L2, ETV3, WDFY3, H3-3A, ARID4B, H1-1, PHF20, BCLAF1,
HOXB5, DLST, SPTBN1, RPL36, ARG1, PRKAR1B, OTUD4, AGPAT1, SRP9, ARPC5, CBFB, TRRAP, H4C6, RPS2, KARS1, AP2B1, OBSCN, MYO1A, H3C2, FERMT3, LBX2, MAX, CAMK2D, SBNO2, SOS1,
TUBB4B, SHC1, USP48, RPRD2, NUP98, AHNAK2, AGK, SDF4, ZNF586, MYH10, GSN, RPS26, SLC25A4, ZNF703, PCBP2, FZR1, CSF1, CNTN5, RRP1B, RPL30, SACS, LGALS7B, ADAMTS20, SYNE1, KRT17,
MATN4, NOMO2, TEX2, ATAD3A, RPS23, KLF10, FRMD6, ARPC1A, ILF3, PLOD2, KANK2, SRP14, MAGI1, TNS2, UQCRFS1, DDX47, RPS27L, FASTKD1, DNAH8, RPLP2, SMC6, ETV6, NPTX2, DYNLL1, RBM39,
RBM10, ZC3H18, RPS25, HNRNPH1, TBL2, CYP2U1, SSBP1, ACTN1, RPS3, PREX2, RPS9, ACACA, RPL35A, GEMIN5, DUT, RPL26L1, CKAP4, ABLIM3, AIFM2, PTPN11, KRT7, NAV3, CNOT11, CAVIN3, HSPD1,
RPL4, SLC25A10, ATM, ZNF106, NAIP, IMMT, FRMPD4, CFL1, HNRNPF, C4A, AJAP1, SHANK2, MYL12A, RPL31, TENM2, CSMD2, DENND3, ARPC4, RPS5, MIB1, MUC3A, TAF2, HSPA1L, GSTP1, H2BC14,
EPPK1, SRSF10, PPA2, NUCLEOLIN, UBA1, CORO1C, CNOT4, NCOR2, DYNC1LI1, MAP3K1, DPM1, ADNP, DST, PLEKHH1, PGD, DIRAS2, HNRNPC, MFHAS1, CFAP91, IL1B, CYBA, TUBA4A, FOSL2, UGDH, USP10,
SDHA, ZBTB18, HSPA8, MAP7D1, PRRC2A, SVIL, NONO, RPL18A, SETX, RBBP7, RAB11FIP5, TPP1, THRAP3, RUVBL2, MYO3B, BICRA, GABRR1, PDS5B, HNRNPH2, RPL27, PCMT1, RBFOX2, HIRA, AHNAK, EGFR,
SNRPD2, ABCA1, SNX19, ACTC1, ANLN, RPL7, CBR1, RALGAPA1, RPL26, AP2A1, MYC, PABPC1, PSMD2, FANCM, MPRIP, PPP1R12A, GSK3B, NEXN, PDLIM7, USP36, ITGAL, NPM1, MYL6, H2AC4, DHX9,
UBA52, TNFRSF18, ZNF740, LIMS1, TPH1, TRAP1, ACTR2, MIDEAS, CDC42EP1, MAP1A, RPS11, SMU1, BRWD1, SYNPO, BAHCC1, HSPB1, MYO1D, RACGAP1, SUCLG2, PAWR, GRWD1, VAV2, RPL10, CHAF1B, RPS3A,
MRGBP, RAG1, RPS8, LMO7, EIF4A3, PTBP1, XKRX, TRABD2A, PFDN2, PKM, ACTG2, CTBP1, RPL12, RPS28, EEF1A1, HSD17B4, MED12L, ACTG1, CTTN, PPIA, LUC7L2, CPSF2, SEC11C, TUBA1B, EP400,
GSTM1, TDG, FLNB, PML, PDLIM4, SMYD4, ELFN1, RPS14, KALRN, DACT1, PPP2R3B, HADHB, LRP1B, MCTP2, IQGAP1, ACACB, RPS21, CAPZB, ATP5F1C, RAD50, RPS13, HTRA1, TMEM131L, PADI2, POLG,
RFX7, ZNF541, BPTF, RPP30, MRPL14, CACNA1G, TMPRSS11A, LMNA, PPP1R9B
